# transport along microtubule (GO:0010970)

Organism: Caenorhabditis elegans
Source: WormEnrichr library GO Biological Process AutoRIF
Set type: genes linked to the term through PubMed papers that mention both

Genes (29):
unc-16, osm-6, che-3, ocr-2, osm-1, sid-1, unc-101, dyn-1, dyf-11, che-13, ifta-1, rab-7, tba-5, pct-1, cdk-5, dyrb-1, tbb-4, apl-1, osm-9, dyf-1, dyf-3, che-11, ifta-2, klp-20, unc-104,
nud-1, dli-1, odr-10, xbx-1
